GO term: proline transport
Species: Rattus norvegicus
Database: Gene Ontology annotations
Description: The directed movement of proline, pyrrolidine-2-carboxylic acid, into, out of or within a cell, or between cells, by means of some agent such as a transporter or pore.
Identifier: GO:0015824
Parent terms: is a neutral amino acid transport; is a L-amino acid transport
Child terms with annotated genes: L-proline transmembrane transport (3)
Aspect: biological process
Evidence codes: IBA biological aspect of ancestor; IDA direct assay; IEA electronic annotation; ISO sequence orthology

Genes annotated directly (7):
- Slc36a1 (solute carrier family 36 member 1): acts upstream of or within, ISO
- Slc36a2 (solute carrier family 36 member 2): acts upstream of or within, ISO
- Slc38a2 (solute carrier family 38, member 2): involved in, IEA; ISO
- Slc6a15 (solute carrier family 6 member 15): involved in, IEA; ISO
- Slc6a17 (solute carrier family 6 member 17): involved in, IDA PMID:18768736; IDA PMID:19147495; IBA
- Slc6a7 (solute carrier family 6 member 7): involved in, IDA PMID:10414958; IDA PMID:1350201; IBA; ISO
- Slc7a5 (solute carrier family 7 member 5): involved in, IEA; ISO

Genes annotated directly: involved in, ISO (5):
Slc6a20a, Slc6a20b, Slc1a4, Slc3a2, Slc36a4
